Organism: Homo sapiens
Source: Harmonizome dataset DisGeNET Gene-Disease Associations
Set type: disease
Association: gene-disease associations curated from genetic association studies
Measurement: genetic association by data aggregation from genome-wide association and other genetic association studies

Genes (134):
- GJC2 (gap junction protein gamma 2)
- GRID2 (glutamate ionotropic receptor delta type subunit 2)
- LAMA1 (laminin subunit alpha 1)
- SACS (sacsin molecular chaperone)
- GLS (glutaminase)
- KARS1 (lysyl-tRNA synthetase 1)
- NDUFA10 (NADH:ubiquinone oxidoreductase subunit A10)
- NDUFAF5 (NADH:ubiquinone oxidoreductase complex assembly factor 5)
- TPP1 (tripeptidyl peptidase 1)
- PET100 (PET100 cytochrome c oxidase chaperone)
- FGF14 (fibroblast growth factor 14)
- ATP13A2 (ATPase cation transporting 13A2)
- MRE11 (MRE11 double strand break repair nuclease)
- TTBK2 (tau tubulin kinase 2)
- IL37 (interleukin 37)
- NDUFV2 (NADH:ubiquinone oxidoreductase core subunit V2)
- NDUFS2 (NADH:ubiquinone oxidoreductase core subunit S2)
- CA8 (carbonic anhydrase 8 (inactive))
- NFASC (neurofascin)
- C9orf72 (C9orf72-SMCR8 complex subunit)
- KCTD7 (potassium channel tetramerization domain containing 7)
- PDHA1 (pyruvate dehydrogenase E1 subunit alpha 1)
- AFP (alpha fetoprotein)
- ATN1 (atrophin 1)
- SPTBN1 (spectrin beta, non-erythrocytic 1)
- AIFM1 (apoptosis inducing factor mitochondria associated 1)
- MGME1 (mitochondrial genome maintenance exonuclease 1)
- RFC1 (replication factor C subunit 1)
- NDUFA2 (NADH:ubiquinone oxidoreductase subunit A2)
- EIF2B5 (eukaryotic translation initiation factor 2B subunit epsilon)
- FOLR1 (folate receptor alpha)
- PEX6 (peroxisomal biogenesis factor 6)
- TMEM240 (transmembrane protein 240)
- GFAP (glial fibrillary acidic protein)
- PRNP (prion protein (Kanno blood group))
- PMPCA (peptidase, mitochondrial processing subunit alpha)
- NDUFA9 (NADH:ubiquinone oxidoreductase subunit A9)
- PRKCG (protein kinase C gamma)
- TARDBP (TAR DNA binding protein)
- ATXN7 (ataxin 7)
- SETX (senataxin)
- COQ2 (coenzyme Q2, polyprenyltransferase)
- SCYL1 (SCY1 like pseudokinase 1)
- IRF2BPL (interferon regulatory factor 2 binding protein like)
- MTCL1 (microtubule crosslinking factor 1)
- AUH (AU RNA binding methylglutaconyl-CoA hydratase)
- KCND3 (potassium voltage-gated channel subfamily D member 3)
- TSC1 (TSC complex subunit 1)
- SNX14 (sorting nexin 14)
- TWNK (twinkle mtDNA helicase)
- COX15 (cytochrome c oxidase assembly factor COX15)
- MSTO1 (misato mitochondrial distribution and morphology regulator 1)
- MME (membrane metalloendopeptidase)
- LIPT1 (lipoyltransferase 1)
- SQSTM1 (sequestosome 1)
- DARS2 (aspartyl-tRNA synthetase 2, mitochondrial)
- COQ8A (coenzyme Q8A)
- ATP2B3 (ATPase plasma membrane Ca2+ transporting 3)
- MTPAP (mitochondrial poly(A) polymerase)
- PRDM8 (PR/SET domain 8)
- WFS1 (wolframin ER transmembrane glycoprotein)
- SLC19A3 (solute carrier family 19 member 3)
- MTFMT (mitochondrial methionyl-tRNA formyltransferase)
- GJB1 (gap junction protein beta 1)
- EEF2 (eukaryotic translation elongation factor 2)
- FOXRED1 (FAD dependent oxidoreductase domain containing 1)
- FUS (FUS DNA/RNA binding protein)
- CHCHD10 (coiled-coil-helix-coiled-coil-helix domain containing 10)
- DKK1 (dickkopf Wnt signaling pathway inhibitor 1)
- NDUFS3 (NADH:ubiquinone oxidoreductase core subunit S3)
- POLG (DNA polymerase gamma, catalytic subunit)
- TGM6 (transglutaminase 6)
- GOSR2 (golgi SNAP receptor complex member 2)
- NDUFS8 (NADH:ubiquinone oxidoreductase core subunit S8)
- CNTN1 (contactin 1)
- PLEKHG4 (pleckstrin homology and RhoGEF domain containing G4)
- PNKP (polynucleotide kinase 3'-phosphatase)
- SEPSECS (Sep (O-phosphoserine) tRNA:Sec (selenocysteine) tRNA synthase)
- ERCC8 (ERCC excision repair 8, CSA ubiquitin ligase complex subunit)
- ATXN1 (ataxin 1)
- NDUFS1 (NADH:ubiquinone oxidoreductase core subunit S1)
- SLC1A3 (solute carrier family 1 member 3)
- PITRM1 (pitrilysin metallopeptidase 1)
- SYN1 (synapsin I)
- SYNE1 (spectrin repeat containing nuclear envelope protein 1)
- SPTBN2 (spectrin beta, non-erythrocytic 2)
- ATXN10 (ataxin 10)
- ZNF106 (zinc finger protein 106)
- TBK1 (TANK binding kinase 1)
- TACO1 (translational activator of cytochrome c oxidase I)
- PPP2R2B (protein phosphatase 2 regulatory subunit Bbeta)
- PEX10 (peroxisomal biogenesis factor 10)
- MECP2 (methyl-CpG binding protein 2)
- TBP (TATA-box binding protein)
- NDUFA13 (NADH:ubiquinone oxidoreductase subunit A13)
- ITPR1 (inositol 1,4,5-trisphosphate receptor type 1)
- APTX (aprataxin)
- NDUFS4 (NADH:ubiquinone oxidoreductase subunit S4)
- ECHS1 (enoyl-CoA hydratase, short chain 1)
- NDUFAF2 (NADH:ubiquinone oxidoreductase complex assembly factor 2)
- NDUFAF6 (NADH:ubiquinone oxidoreductase complex assembly factor 6)
- AFG3L2 (AFG3 like matrix AAA peptidase subunit 2)
- SURF1 (SURF1 cytochrome c oxidase assembly factor)
- BRAF (B-Raf proto-oncogene, serine/threonine kinase)
- ELOVL4 (ELOVL fatty acid elongase 4)
- KCNC3 (potassium voltage-gated channel subfamily C member 3)
- ATXN2 (ataxin 2)
- CLCN4 (Cl-/H+ antiporter 4)
- CSTB (cystatin B)
- SLC52A2 (solute carrier family 52 member 2)
- C11orf65 (chromosome 11 open reading frame 65)
- ANO10 (anoctamin 10)
- ATM (ATM serine/threonine kinase)
- HTT (huntingtin)
- KIF1C (kinesin family member 1C)
- XRCC1 (X-ray repair cross complementing 1)
- VCP (valosin containing protein)
- FXN (frataxin)
- ATP6V0A2 (ATPase H+ transporting V0 subunit a2)
- CACNA1A (calcium voltage-gated channel subunit alpha1 A)
- ATXN8 (ataxin 8)
- OVOL2 (ovo like zinc finger 2)
- SLC25A15 (solute carrier family 25 member 15)
- PDYN (prodynorphin)
- GBA2 (glucosylceramidase beta 2)
- KIAA0586 (KIAA0586)
- NDUFV1 (NADH:ubiquinone oxidoreductase core subunit V1)
- ATXN3 (ataxin 3)
- NDUFS7 (NADH:ubiquinone oxidoreductase core subunit S7)
- NDUFA12 (NADH:ubiquinone oxidoreductase subunit A12)
- MARS2 (methionyl-tRNA synthetase 2, mitochondrial)
- MVK (mevalonate kinase)
- COXFA4 (cytochrome c oxidase associated subunit FA4)
- SDHA (succinate dehydrogenase complex flavoprotein subunit A)

Gene list: Progressive Cerebellar Ataxia
Link: https://www.disgenet.org/browser/0/1/0/C0393525
